Organism: Homo sapiens
Source: Harmonizome dataset GeneRIF Biological Term Annotations
Set type: biological term
Association: gene-biological term associations from literature-supported statements describing functions of genes
Measurement: association by literature curation

Genes (23):
- BRCA1 (BRCA1 DNA repair associated)
- GATA6 (GATA binding protein 6)
- MMP3 (matrix metallopeptidase 3)
- SEMA3B (semaphorin 3B)
- ALCAM (activated leukocyte cell adhesion molecule)
- PDPN (podoplanin)
- MET (MET proto-oncogene, receptor tyrosine kinase)
- MVP (major vault protein)
- NEB (nebulin)
- SERPINB5 (serpin family B member 5)
- CSF1 (colony stimulating factor 1)
- AOC3 (amine oxidase copper containing 3)
- GFAP (glial fibrillary acidic protein)
- SELE (selectin E)
- SMARCB1 (SWI/SNF related BAF chromatin remodeling complex subunit B1)
- RPL22 (ribosomal protein L22)
- MMP13 (matrix metallopeptidase 13)
- FBN1 (fibrillin 1)
- SOD1 (superoxide dismutase 1)
- VDR (vitamin D receptor)
- IFNL3 (interferon lambda 3)
- LAMB3 (laminin subunit beta 3)
- GUCY2C (guanylate cyclase 2C)

Set: histopathology
